Organism: Candida albicans SC5314
Source: Gene Ontology annotations
Aspect: molecular function
Evidence codes: IBA biological aspect of ancestor

Genes annotated directly (1):
- ALG5: enables, IBA

GO term: dolichyl-phosphate beta-glucosyltransferase activity
Catalysis of the reaction: UDP-glucose + dolichyl phosphate = UDP + dolichyl beta-D-glucosyl phosphate.
Identifier: GO:0004581
Parent terms: is a UDP-glucosyltransferase activity
